Gene set: T30-Blood-Rna Female 2W
Species: Rattus norvegicus
Database: Enrichr library MoTrPAC 2023
Set type: genes responding to endurance training in rat tissues
Resource: https://motrpac-data.org/

Up-regulated or higher (9):
Aqp11 Bphl Cyp26b1 Cyp39a1 Mboat7 Pgf Pglyrp3 Smtn Sptbn2

Down-regulated or lower (129):
Mug5, Spp2, Gnmt, Cyp2c7, Apoc4, Rbp4, Akr1c12, Cfap418, Tmt1b, Prodh2, Cyp4f4, AABR07057436.1, Ambp, Aldob, Apof, Pbld1, Cyp2c6-ps2, Cyp3a23-3a1, Rgs8, Serpina3m, Tdo2, Pdcd5, Cyp4a3, Uox, Sult2a2,
Arhgef19, Proc, Slc6a13, Vtn, Nr1i2, Ugt2b35, Cyp2a3, Glyat, Wdpcp, Akr1c1, Lrp3, AABR07061950.1, Wfdc21, Akr1d1, Gsta5, Hao1, Apoh, AABR07024870.1, Cfhr2l1, Cyp8b1, Hnf4a, Acox2, Cyp2b3, Etnk2, Thrsp,
Serpina10, Apoc2, C8a, Tssk1b, AABR07031734.13, Fgl1, Arg1, Ttr, Rup2, Slc2a5, Hsd17b6, Apcs, Hrg, Pzp2, Aspg, Cldn3, Fmo1, Mug2, Dmgdh, Cyp2c12, Ca5a, Aox1, Fgb, Hmgcs2, Inka1,
Angptl3, Hjv, Eln, En1, Myh9, Ces2h, Aldh1l1, Serpina6, AABR07002898.1, Fignl1, Fga, Slc38a4, Smoc1, Gjb1, Bhmt2, Crp, Hpn, Pik3cb, Ces1c, Rarres2, Habp2, Agxt, Acsm5, Nr1h4, Apon,
Abca8a, Rup2l1, Asgr1, Slc2a2, Pck1, Cyp2c22, Agxt2, Slc22a7, Adtrp, Exoc7, Fgg, Itih2, Cetn3, Mbl1, Apoc1, Ghr, Slc25a47, Abhd10, LOC108348130, Haus1, Aspdh, Mb, Cfhr1, Pah, Gulo,
Hamp, Zmiz2, Itih1, Serpina4
